Organism: Rattus norvegicus
Source: ChIP-Atlas target genes
Method: ChIP-seq peaks within 1 kb of the transcription start site, averaged over public experiments; at most 1,000 genes are listed

Genes ranked by mean peak score (38):
- LOC499584
- Slc35c2 (solute carrier family 35 member C2)
- Rprml (reprimo-like)
- Hsd17b11 (hydroxysteroid (17-beta) dehydrogenase 11)
- Fam168a (family with sequence similarity 168, member A)
- Nfkbia (NFKB inhibitor alpha)
- Zcchc4 (zinc finger CCHC-type containing 4)
- Lrig2 (leucine-rich repeats and immunoglobulin-like domains 2)
- Sult1a1 (sulfotransferase family 1A member 1)
- Prokr2 (prokineticin receptor 2)
- Eid3 (EP300 interacting inhibitor of differentiation 3)
- Fkbp5 (FKBP prolyl isomerase 5)
- Impa1 (inositol monophosphatase 1)
- Pkp2 (plakophilin 2)
- Acot11 (acyl-CoA thioesterase 11)
- Spetex2e (Spetex-2E protein)
- Spetex2d (Spetex-2D protein)
- Spetex2c (Spetex-2C protein)
- Spetex2a (Spetex-2A protein)
- Zfp385a (zinc finger protein 385A)
- St3gal5 (ST3 beta-galactoside alpha-2,3-sialyltransferase 5)
- Hdc (histidine decarboxylase)
- Mafk (MAF bZIP transcription factor K)
- Il4r (interleukin 4 receptor)
- Rpl27 (ribosomal protein L27)
- Cdc37l1 (cell division cycle 37-like 1)
- Gpr162 (G protein-coupled receptor 162)
- Atxn2l (ataxin 2-like)
- Plpp6 (phospholipid phosphatase 6)
- Ssc5d (scavenger receptor cysteine rich family member with 5 domains)
- Hdgfl2 (HDGF like 2)
- C16h10orf53 (similar to human chromosome 10 open reading frame 53)
- Hist1h2bg (histone cluster 1, H2bg)
- Gsto2 (glutathione S-transferase omega 2)
- Magi2 (membrane associated guanylate kinase, WW and PDZ domain containing 2)
- Or10c1 (olfactory receptor family 10 subfamily C member 1)
- Ankra2 (ankyrin repeat family A member 2)
- Tssk6 (testis-specific serine kinase 6)

Factor: Nr3c2 (nuclear receptor subfamily 3, group C, member 2)
